Gene set: GOBP_NK_T_CELL_PROLIFERATION
Species: Homo sapiens
Database: MSigDB 2026.2.Hs, GO biological process
Description: NK T cell proliferation
Exact source: GO:0001866

Members (10):
- ELF4 (E74 like ETS transcription factor 4)
- IL12A (interleukin 12A)
- IL12B (interleukin 12B)
- IL12RB1 (interleukin 12 receptor subunit beta 1)
- IL12RB2 (interleukin 12 receptor subunit beta 2)
- IL18 (interleukin 18)
- IL23A (interleukin 23 subunit alpha)
- IL23R (interleukin 23 receptor)
- RASAL3 (RAS protein activator like 3)
- ZBTB7B (zinc finger and BTB domain containing 7B)
